Regulon: AT1G69570 binding targets (part 1 of 2)
Species: Arabidopsis thaliana
Database: Plant Cistrome DAP-seq (O'Malley et al. 2016)
Family: C2C2dof
Product: Dof-type zinc finger DNA-binding family protein
GEO sample: GSM1925169
Assay: DAP-seq on native, methylated leaf genomic DNA
Peaks: 8594
Target rule: peak summit from 1,000 bp upstream to 200 bp downstream of the gene start

Genes with a peak near their start (3335):
3BETAHSD/D1, 4CL1, AACT1, AAE13, AAE16, AAE17, AAP3, AAP7, ABA4, ABCA11, ABCA12, ABCB12, ABCB13, ABCB15, ABCB27, ABCB28, ABCB6, ABCC3, ABCC4, ABCC5, ABCD1, ABCG14, ABCG25, ABCG3, ABCG5,
ABCG9, ABCI9, ABI1, ABI2, ABO5, ACA1, ACBP1, ACHT5, ACL, ACR1, ACR12, ACS11, ACS4, ACS7, ACT9, ACYB-2, ADF5, ADNT1, ADR1, ADS1, ADS2, AFB5, AFP2, AGAL1, AGB1,
AGD1, AGD13, AGD6, AGD9, AGF2, AGL15, AGL18, AGL33, AGL34, AGL42, AGL6, AGL62, AGL66, AGL71, AGL90, AGL95, AGO10, AGO3, AGP1, AGP10, AGP12, AGP24, AGP27, AGP9, AGT3,
AHL22, AIF1, AIG2, AIL7, AIM1, AKINBETA1, AL7, ALDH2B4, ALDH2B7, ALDH3H1, ALE1, ALIS1, ALL1, ALMT9, alpha-ADR, ANL2, ANT, ANTR2, AO, AOX2, APK3, APO1, APR2, APRL6, APS2,
APT3, ARABIDILLO-2, ARAC9, AREB3, ARF10, ARF16, ARF17, ARF3, ARF4, ARF9, ARGAH1, ARI10, ARI15, ARI9, ARIA, ARK3, ARL2, ARLA1D, ARO1, ARO4, ARP1, ARR15, ARR4, ARR7, ArRABA1h,
AS1, ASD2, ASE2, ASG5, ASHH1, ASP1, AST56, AT-HSFA7B, AT-HSFB2B, AT-P4H-1, AT1G01073, AT1G01080, AT1G01260, AT1G01710, AT1G01830, AT1G01840, AT1G02020, AT1G02320, AT1G02360, AT1G02391, AT1G02660, AT1G02670, AT1G02710, AT1G02740, AT1G02890,
AT1G03040, AT1G03050, AT1G03280, AT1G03540, AT1G03590, AT1G03620, AT1G03720, AT1G04171, AT1G04290, AT1G04320, AT1G04330, AT1G04430, AT1G04684, AT1G04880, AT1G04985, AT1G04990, AT1G05140, AT1G05240, AT1G05577, AT1G05640, AT1G05670, AT1G05710, AT1G06050, AT1G06060, AT1G06148,
AT1G06149, AT1G06340, AT1G06360, AT1G06440, AT1G06450, AT1G06475, AT1G06550, AT1G06560, AT1G06690, AT1G06840, AT1G06880, AT1G06890, AT1G07128, AT1G07200, AT1G07210, AT1G07220, AT1G07520, AT1G07650, AT1G07710, AT1G08050, AT1G08165, AT1G08315, AT1G08890, AT1G09040, AT1G09250,
AT1G09320, AT1G09400, AT1G09410, AT1G09440, AT1G09580, AT1G09812, AT1G09980, AT1G10095, AT1G10120, AT1G11030, AT1G11120, AT1G11160, AT1G11170, AT1G11175, AT1G11210, AT1G11362, AT1G11380, AT1G11710, AT1G11820, AT1G11960, AT1G11970, AT1G12050, AT1G12380, AT1G12930, AT1G13380,
AT1G13605, AT1G13920, AT1G14040, AT1G14180, AT1G14460, AT1G14470, AT1G14480, AT1G14518, AT1G14630, AT1G14910, AT1G14990, AT1G15060, AT1G15090, AT1G15450, AT1G15650, AT1G15670, AT1G15757, AT1G15760, AT1G15850, AT1G15860, AT1G16430, AT1G16515, AT1G16520, AT1G16630, AT1G16635,
AT1G16650, AT1G16680, AT1G16940, AT1G17150, AT1G17340, AT1G17570, AT1G17665, AT1G18070, AT1G18090, AT1G18210, AT1G18460, AT1G18470, AT1G18610, AT1G18720, AT1G18810, AT1G18950, AT1G19010, AT1G19160, AT1G19170, AT1G19430, AT1G19480, AT1G19600, AT1G19880, AT1G19930, AT1G20220,
AT1G20530, AT1G20540, AT1G20735, AT1G20750, AT1G20760, AT1G20800, AT1G20810, AT1G20823, AT1G20910, AT1G21090, AT1G21140, AT1G21350, AT1G21520, AT1G21530, AT1G21651, AT1G21660, AT1G21670, AT1G21740, AT1G21830, AT1G21835, AT1G22060, AT1G22160, AT1G22230, AT1G22490, AT1G22600,
AT1G22700, AT1G23149, AT1G23150, AT1G23700, AT1G24090, AT1G24095, AT1G24130, AT1G24210, AT1G24320, AT1G24330, AT1G24388, AT1G24420, AT1G24650, AT1G25230, AT1G25300, AT1G25472, AT1G25500, AT1G25550, AT1G25570, AT1G26680, AT1G26720, AT1G26761, AT1G26790, AT1G26798, AT1G26850,
AT1G27050, AT1G27135, AT1G27190, AT1G27200, AT1G27250, AT1G27900, AT1G28007, AT1G28060, AT1G28080, AT1G28160, AT1G28190, AT1G28305, AT1G28395, AT1G28400, AT1G28630, AT1G28710, AT1G28740, AT1G28750, AT1G29160, AT1G29290, AT1G29357, AT1G29620, AT1G29950, AT1G29951, AT1G29952,
AT1G30080, AT1G30200, AT1G30600, AT1G30660, AT1G30740, AT1G30972, AT1G31240, AT1G31250, AT1G31310, AT1G31319, AT1G31772, AT1G31910, AT1G32020, AT1G32030, AT1G32172, AT1G32720, AT1G32928, AT1G33220, AT1G33475, AT1G33607, AT1G33840, AT1G34047, AT1G34150, AT1G34440, AT1G34575,
AT1G34640, AT1G35255, AT1G35350, AT1G36070, AT1G36350, AT1G36730, AT1G36732, AT1G36920, AT1G36925, AT1G42430, AT1G42440, AT1G42700, AT1G43000, AT1G43171, AT1G43624, AT1G43810, AT1G44020, AT1G44120, AT1G44160, AT1G44890, AT1G45010, AT1G45170, AT1G45180, AT1G45221, AT1G47310,
AT1G47340, AT1G47370, AT1G47765, AT1G47900, AT1G48090, AT1G48200, AT1G48210, AT1G48220, AT1G48610, AT1G48745, AT1G48900, AT1G48970, AT1G48980, AT1G49050, AT1G49230, AT1G49310, AT1G49470, AT1G49475, AT1G49560, AT1G49790, AT1G50060, AT1G50100, AT1G50325, AT1G50380, AT1G50570,
AT1G50660, AT1G50830, AT1G51200, AT1G51340, AT1G51355, AT1G51520, AT1G51570, AT1G51580, AT1G51970, AT1G52320, AT1G52350, AT1G52360, AT1G52420, AT1G52820, AT1G52900, AT1G53010, AT1G53039, AT1G53285, AT1G53290, AT1G53430, AT1G53610, AT1G53625, AT1G53980, AT1G54240, AT1G54310,
AT1G54460, AT1G54790, AT1G55200, AT1G55210, AT1G55360, AT1G55390, AT1G55475, AT1G55550, AT1G55800, AT1G55840, AT1G55960, AT1G56210, AT1G56385, AT1G56400, AT1G56418, AT1G56660, AT1G57540, AT1G57610, AT1G57700, AT1G57775, AT1G58110, AT1G58410, AT1G58590, AT1G59453, AT1G59550,
AT1G59630, AT1G60160, AT1G60820, AT1G60890, AT1G61105, AT1G61180, AT1G61240, AT1G61320, AT1G61350, AT1G61600, AT1G61730, AT1G61760, AT1G61890, AT1G61980, AT1G62045, AT1G62050, AT1G62181, AT1G62210, AT1G62250, AT1G62305, AT1G62310, AT1G62350, AT1G62870, AT1G62880, AT1G62900,
AT1G63300, AT1G63410, AT1G63480, AT1G63740, AT1G63810, AT1G63820, AT1G63830, AT1G63855, AT1G63960, AT1G64180, AT1G64235, AT1G64290, AT1G64355, AT1G64610, AT1G64700, AT1G64760, AT1G64870, AT1G64920, AT1G65010, AT1G65032, AT1G65160, AT1G65240, AT1G65250, AT1G65481, AT1G65483,
AT1G65690, AT1G65780, AT1G65810, AT1G66235, AT1G66450, AT1G66500, AT1G66720, AT1G66855, AT1G67120, AT1G67340, AT1G67650, AT1G67660, AT1G67720, AT1G67800, AT1G68220, AT1G68330, AT1G68390, AT1G68400, AT1G68430, AT1G68710, AT1G68920, AT1G68960, AT1G68970, AT1G68980, AT1G69170,
AT1G69250, AT1G69252, AT1G69360, AT1G69420, AT1G69572, AT1G69580, AT1G69790, AT1G69910, AT1G69990, AT1G70030, AT1G70040, AT1G70110, AT1G70120, AT1G70130, AT1G70390, AT1G70400, AT1G70470, AT1G70740, AT1G70780, AT1G70782, AT1G70810, AT1G70870, AT1G70990, AT1G71110, AT1G71360,
AT1G71680, AT1G71828, AT1G71870, AT1G72010, AT1G72140, AT1G72210, AT1G72416, AT1G72570, AT1G72580, AT1G72590, AT1G72720, AT1G72860, AT1G72960, AT1G73066, AT1G73380, AT1G73760, AT1G73770, AT1G73850, AT1G73875, AT1G73900, AT1G74410, AT1G74510, AT1G74545, AT1G74630, AT1G74860,
AT1G75060, AT1G75070, AT1G75230, AT1G75400, AT1G75760, AT1G75800, AT1G75810, AT1G75890, AT1G75970, AT1G75980, AT1G76110, AT1G76190, AT1G76250, AT1G76280, AT1G76290, AT1G76620, AT1G76660, AT1G76800, AT1G76994, AT1G77020, AT1G77060, AT1G77150, AT1G77310, AT1G77420, AT1G77460,
AT1G77480, AT1G77750, AT1G77830, AT1G77840, AT1G77890, AT1G78110, AT1G78250, AT1G78450, AT1G78480, AT1G78500, AT1G78810, AT1G78820, AT1G78865, AT1G78880, AT1G78882, AT1G78890, AT1G79420, AT1G79640, AT1G79980, AT1G79990, AT1G80220, AT1G80245, AT1G80325, AT1G80360, AT1G80510,
AT1G80620, AT1G80630, AT1G80640, AT1G80690, AT1G80700, AT1G80831, AT2G01023, AT2G01210, AT2G01370, AT2G01422, AT2G01460, AT2G01680, AT2G01690, AT2G01913, AT2G01970, AT2G01990, AT2G02650, AT2G02870, AT2G02880, AT2G03250, AT2G03350, AT2G03570, AT2G03640, AT2G03780, AT2G03932,
AT2G03933, AT2G04037, AT2G04070, AT2G04305, AT2G04675, AT2G04750, AT2G04865, AT2G05050, AT2G05294, AT2G05360, AT2G05580, AT2G05760, AT2G05920, AT2G07042, AT2G07741, AT2G10537, AT2G10550, AT2G10975, AT2G11620, AT2G13840, AT2G13900, AT2G14060, AT2G14070, AT2G14270, AT2G14290,
AT2G14880, AT2G15170, AT2G15270, AT2G15345, AT2G15590, AT2G15730, AT2G15980, AT2G16050, AT2G16230, AT2G16240, AT2G16245, AT2G16340, AT2G16575, AT2G16710, AT2G16880, AT2G16881, AT2G17050, AT2G17110, AT2G17140, AT2G17320, AT2G17540, AT2G17650, AT2G17723, AT2G17880, AT2G17920,
AT2G17990, AT2G18070, AT2G18140, AT2G18162, AT2G18180, AT2G18240, AT2G18590, AT2G18630, AT2G18780, AT2G18910, AT2G18938, AT2G19210, AT2G19300, AT2G19310, AT2G19320, AT2G19360, AT2G19420, AT2G19440, AT2G19540, AT2G19572, AT2G19582, AT2G19700, AT2G19710, AT2G19850, AT2G20060,
AT2G20100, AT2G20515, AT2G20595, AT2G20597, AT2G20620, AT2G20650, AT2G20721, AT2G20722, AT2G20723, AT2G21210, AT2G21220, AT2G21655, AT2G21670, AT2G21680, AT2G22050, AT2G22070, AT2G22270, AT2G22345, AT2G22460, AT2G22482, AT2G22730, AT2G22760, AT2G22930, AT2G22941, AT2G23070,
AT2G23440, AT2G23520, AT2G23680, AT2G23700, AT2G23780, AT2G23790, AT2G24030, AT2G24140, AT2G24230, AT2G24280, AT2G24440, AT2G24545, AT2G24615, AT2G24696, AT2G24700, AT2G24990, AT2G25070, AT2G25220, AT2G25480, AT2G25482, AT2G25605, AT2G25650, AT2G25670, AT2G25730, AT2G25790,
AT2G25970, AT2G26030, AT2G26050, AT2G26230, AT2G26380, AT2G26600, AT2G26730, AT2G27130, AT2G27140, AT2G27228, AT2G27280, AT2G27310, AT2G27500, AT2G27505, AT2G27650, AT2G27680, AT2G27700, AT2G27710, AT2G28085, AT2G28140, AT2G28150, AT2G28315, AT2G28320, AT2G28510, AT2G28660,
AT2G28710, AT2G28870, AT2G29910, AT2G29920, AT2G30160, AT2G30220, AT2G30450, AT2G30620, AT2G30700, AT2G30740, AT2G30890, AT2G30945, AT2G30960, AT2G31460, AT2G31480, AT2G31490, AT2G31820, AT2G31920, AT2G31930, AT2G31940, AT2G32000, AT2G32190, AT2G32210, AT2G32275, AT2G32310,
AT2G32315, AT2G32487, AT2G32710, AT2G32730, AT2G32885, AT2G33170, AT2G33320, AT2G33390, AT2G33490, AT2G33509, AT2G34080, AT2G34110, AT2G34140, AT2G34150, AT2G34186, AT2G34190, AT2G34238, AT2G34240, AT2G34400, AT2G34585, AT2G34590, AT2G34670, AT2G35155, AT2G35540, AT2G35733,
AT2G35736, AT2G35820, AT2G35880, AT2G36140, AT2G36150, AT2G36160, AT2G36340, AT2G36355, AT2G36570, AT2G37035, AT2G37100, AT2G37200, AT2G37420, AT2G37435, AT2G37440, AT2G37600, AT2G37930, AT2G37975, AT2G38090, AT2G38150, AT2G38250, AT2G38410, AT2G38420, AT2G38510, AT2G38610,
AT2G38970, AT2G39300, AT2G39320, AT2G39390, AT2G39400, AT2G39630, AT2G39725, AT2G39790, AT2G39795, AT2G39851, AT2G39950, AT2G40081, AT2G40110, AT2G40116, AT2G40120, AT2G40230, AT2G40233, AT2G40360, AT2G40390, AT2G40440, AT2G40480, AT2G40520, AT2G40910, AT2G41233, AT2G41250,
AT2G41330, AT2G41550, AT2G41620, AT2G41800, AT2G41835, AT2G41905, AT2G41910, AT2G41960, AT2G42080, AT2G42140, AT2G42690, AT2G42700, AT2G42910, AT2G42970, AT2G42975, AT2G43120, AT2G43230, AT2G43340, AT2G43795, AT2G43945, AT2G43990, AT2G44000, AT2G44130, AT2G44210, AT2G44280,
AT2G44430, AT2G44660, AT2G44670, AT2G44760, AT2G44930, AT2G45300, AT2G45340, AT2G45360, AT2G45540, AT2G45590, AT2G45750, AT2G46000, AT2G46200, AT2G46600, AT2G46787, AT2G46890, AT2G47020, AT2G47120, AT2G47250, AT2G47390, AT2G47790, AT2G47960, AT2G48030, AT3G01060, AT3G01310,
AT3G01325, AT3G01660, AT3G01750, AT3G01810, AT3G01960, AT3G02290, AT3G02330, AT3G02335, AT3G02340, AT3G02480, AT3G02500, AT3G02700, AT3G02710, AT3G02880, AT3G02890, AT3G02910, AT3G03350, AT3G03500, AT3G03510, AT3G03550, AT3G03700, AT3G03726, AT3G03770, AT3G03790, AT3G04000,
AT3G04040, AT3G04050, AT3G04960, AT3G05050, AT3G05220, AT3G05540, AT3G05545, AT3G05940, AT3G06019, AT3G06090, AT3G06142, AT3G06150, AT3G06330, AT3G06340, AT3G06620, AT3G06660, AT3G06770, AT3G06890, AT3G07115, AT3G07120, AT3G07270, AT3G07290, AT3G07320, AT3G07450, AT3G07500,
AT3G07540, AT3G07710, AT3G07720, AT3G07760, AT3G07870, AT3G07890, AT3G08610, AT3G08620, AT3G09010, AT3G09160, AT3G09980, AT3G10130, AT3G10185, AT3G10760, AT3G10880, AT3G10915, AT3G10930, AT3G11230, AT3G11405, AT3G11420, AT3G11490, AT3G11740, AT3G11860, AT3G11880, AT3G11930,
AT3G12040, AT3G12180, AT3G12730, AT3G12760, AT3G12915, AT3G12950, AT3G13000, AT3G13061, AT3G13062, AT3G13310, AT3G13480, AT3G13594, AT3G13680, AT3G13880, AT3G13910, AT3G13930, AT3G13990, AT3G14075, AT3G14100, AT3G14172, AT3G14205, AT3G14260, AT3G14410, AT3G14430, AT3G14431,
AT3G14780, AT3G15260, AT3G15300, AT3G15420, AT3G15430, AT3G15800, AT3G15970, AT3G15980, AT3G16070, AT3G16160, AT3G16180, AT3G16210, AT3G16220, AT3G16230, AT3G16280, AT3G16330, AT3G16350, AT3G16560, AT3G16660, AT3G16750, AT3G16760, AT3G16800, AT3G16880, AT3G17261, AT3G17270,
AT3G17340, AT3G17400, AT3G17410, AT3G17490, AT3G17500, AT3G17550, AT3G17560, AT3G17740, AT3G17750, AT3G17800, AT3G17940, AT3G17950, AT3G18020, AT3G18420, AT3G18470, AT3G18580, AT3G18640, AT3G18773, AT3G19030, AT3G19035, AT3G19055, AT3G19100, AT3G19330, AT3G19460, AT3G19550,
AT3G20365, AT3G20370, AT3G20380, AT3G20640, AT3G20730, AT3G20898, AT3G21080, AT3G21140, AT3G21215, AT3G21338, AT3G21390, AT3G21610, AT3G21910, AT3G21950, AT3G22022, AT3G22070, AT3G22072, AT3G22080, AT3G22090, AT3G22510, AT3G22520, AT3G22530, AT3G22580, AT3G22720, AT3G22723,
AT3G22940, AT3G22968, AT3G22970, AT3G23160, AT3G23255, AT3G23300, AT3G23420, AT3G23955, AT3G23960, AT3G24110, AT3G24180, AT3G24518, AT3G24535, AT3G24610, AT3G24700, AT3G25030, AT3G25120, AT3G25130, AT3G25190, AT3G25200, AT3G25460, AT3G25470, AT3G25580, AT3G25590, AT3G25610,
AT3G25640, AT3G25660, AT3G25700, AT3G25727, AT3G26020, AT3G26460, AT3G26470, AT3G26490, AT3G26511, AT3G27040, AT3G27050, AT3G27140, AT3G27230, AT3G27290, AT3G27390, AT3G27700, AT3G27809, AT3G27835, AT3G28310, AT3G28330, AT3G28540, AT3G28580, AT3G28610, AT3G28620, AT3G28700,
AT3G28760, AT3G28770, AT3G28820, AT3G28925, AT3G29050, AT3G29633, AT3G29797, AT3G30230, AT3G30235, AT3G30280, AT3G30345, AT3G32160, AT3G32180, AT3G32940, AT3G33187, AT3G41761, AT3G41979, AT3G42130, AT3G42155, AT3G42160, AT3G42660, AT3G42830, AT3G42850, AT3G42940, AT3G43220,
AT3G43402, AT3G43490, AT3G43610, AT3G43833, AT3G43890, AT3G43900, AT3G44090, AT3G44220, AT3G44440, AT3G44783, AT3G44800, AT3G44820, AT3G44955, AT3G44960, AT3G44970, AT3G45160, AT3G45248, AT3G45252, AT3G45275, AT3G45390, AT3G45400, AT3G45430, AT3G45460, AT3G45555, AT3G45570,
AT3G45810, AT3G46110, AT3G46240, AT3G46570, AT3G46630, AT3G46700, AT3G46720, AT3G46990, AT3G47120, AT3G47130, AT3G47210, AT3G47250, AT3G47400, AT3G47800, AT3G48131, AT3G48230, AT3G48420, AT3G48550, AT3G48570, AT3G48745, AT3G48980, AT3G49142, AT3G49150, AT3G49307, AT3G49480,
AT3G49540, AT3G49930, AT3G49950, AT3G50120, AT3G50123, AT3G50350, AT3G50650, AT3G50780, AT3G50800, AT3G50810, AT3G50910, AT3G51130, AT3G51340, AT3G51620, AT3G51720, AT3G51750, AT3G51870, AT3G52260, AT3G52285, AT3G52330, AT3G52360, AT3G52480, AT3G52740, AT3G52900, AT3G52990,
AT3G53690, AT3G53950, AT3G54150, AT3G54160, AT3G54270, AT3G54290, AT3G54390, AT3G54500, AT3G54550, AT3G54570, AT3G54630, AT3G54740, AT3G54760, AT3G54780, AT3G54925, AT3G55050, AT3G55240, AT3G55290, AT3G55520, AT3G55670, AT3G55672, AT3G55930, AT3G55940, AT3G56370, AT3G56480,
AT3G56760, AT3G56810, AT3G56930, AT3G57160, AT3G57250, AT3G57400, AT3G57590, AT3G57600, AT3G57710, AT3G57720, AT3G58320, AT3G58640, AT3G58760, AT3G58770, AT3G58800, AT3G59020, AT3G59070, AT3G59150, AT3G59340, AT3G59350, AT3G59370, AT3G59440, AT3G59450, AT3G59460, AT3G59570,
AT3G59580, AT3G59590, AT3G59680, AT3G59765, AT3G59926, AT3G60075, AT3G60080, AT3G60320, AT3G60450, AT3G60790, AT3G61111, AT3G61210, AT3G61670, AT3G61690, AT3G61700, AT3G61790, AT3G61820, AT3G61825, AT3G61950, AT3G62010, AT3G62060, AT3G62080, AT3G62270, AT3G62422, AT3G62630,
AT3G62790, AT3G62820, AT3G62970, AT3G63050, AT3G63240, AT3G63340, AT3G66652, AT4G00130, AT4G00160, AT4G00250, AT4G00270, AT4G00305, AT4G00560, AT4G00840, AT4G00880, AT4G00940, AT4G00960, AT4G01020, AT4G01090, AT4G01455, AT4G01460, AT4G01575, AT4G01593, AT4G01895, AT4G01985,
AT4G02410, AT4G02425, AT4G02540, AT4G02620, AT4G02630, AT4G02690, AT4G03010, AT4G03115, AT4G03120, AT4G03140, AT4G03565, AT4G04200, AT4G04315, AT4G04650, AT4G04670, AT4G04957, AT4G04960, AT4G04972, AT4G05170, AT4G05260, AT4G05370, AT4G05497, AT4G05523, AT4G06490, AT4G07786,
AT4G07825, AT4G07950, AT4G08039, AT4G08170, AT4G08176, AT4G08260, AT4G08530, AT4G08868, AT4G08949, AT4G09070, AT4G09160, AT4G09462, AT4G09660, AT4G09950, AT4G09965, AT4G09970, AT4G10260, AT4G10265, AT4G10613, AT4G10650, AT4G10680, AT4G10890, AT4G11120, AT4G11160, AT4G11211,
AT4G11450, AT4G11560, AT4G11570, AT4G11680, AT4G11690, AT4G11790, AT4G11910, AT4G12140, AT4G12790, AT4G12820, AT4G12825, AT4G12830, AT4G12917, AT4G12950, AT4G13245, AT4G13261, AT4G13266, AT4G13445, AT4G13505, AT4G13530, AT4G13580, AT4G13590, AT4G13600, AT4G13720, AT4G13730
